alanine-tRNA ligase activity
Homo sapiens, Gene Ontology annotations

Catalysis of the reaction: ATP + L-alanine + tRNA(Ala) = AMP + diphosphate + L-alanyl-tRNA(Ala).

Identifier: GO:0004813
Synonyms: alanyl-tRNA synthetase activity
Parent terms: is a aminoacyl-tRNA ligase activity
Aspect: molecular function
Evidence codes: EXP inferred from experiment; IBA biological aspect of ancestor; IDA direct assay; IEA electronic annotation; IMP mutant phenotype; TAS traceable author statement

Genes annotated directly (3):
- AARSD1 (alanyl-tRNA synthetase domain containing 1): enables, IEA
- AARS2 (alanyl-tRNA synthetase 2, mitochondrial): enables, IMP PMID:21549344; IEA; IBA
- AARS1 (alanyl-tRNA synthetase 1): enables, EXP PMID:25817015; IDA PMID:27622773; EXP PMID:27911835; IDA PMID:28493438; 3 more
